microRNA set: RP11-445O3.1
Species: Homo sapiens
Database: miEAA, NPInter precursor

microRNAs (1):
hsa-mir-216b
